Curated Gene Ontology annotations of one organism
Evidence codes: ISS sequence or structural similarity

host cell plasma membrane (cellular component, GO:0020002)
- SH (Small hydrophobic protein): located in, ISS

virion membrane (cellular component, GO:0055036)
- SH: located in, ISS
- F (Fusion glycoprotein F0): located in, ISS

Organism: Mumps virus strain Kilham
